Curated Gene Ontology annotations of one organism
Evidence codes: ISS sequence or structural similarity

clathrin-dependent endocytosis of virus by host cell (biological process, GO:0075512)
- env (Envelope glycoprotein gp160): involved in, ISS

fusion of virus membrane with host plasma membrane (biological process, GO:0019064)
- env: involved in, ISS

viral protein processing (biological process, GO:0019082)
- env: involved in, ISS

virion attachment to host cell (biological process, GO:0019062)
- env: involved in, ISS

host cell plasma membrane (cellular component, GO:0020002)
- gag (Gag polyprotein): located in, ISS
- env: located in, ISS

virion membrane (cellular component, GO:0055036)
- gag: located in, ISS

Organism: HIV-1 M:G_92NG083
